Organism: Homo sapiens
Source: Harmonizome dataset DGIdb Drug Targets 2026
Set type: drug
Association: protein-drug associations by data aggregation and curation
Measurement: association by data aggregation

Genes (57):
- PAEP (progestagen associated endometrial protein)
- PTGES3 (prostaglandin E synthase 3)
- TJP1 (tight junction protein 1)
- GADD45A (growth arrest and DNA damage inducible alpha)
- CCNA2 (cyclin A2)
- EPHA8 (EPH receptor A8)
- CEL (carboxyl ester lipase)
- ESRRB (estrogen related receptor beta)
- IL1R1 (interleukin 1 receptor type 1)
- TAT (tyrosine aminotransferase)
- CYP3A4 (cytochrome P450 family 3 subfamily A member 4)
- ESRRG (estrogen related receptor gamma)
- BGLAP (bone gamma-carboxyglutamate protein)
- SLC2A1 (solute carrier family 2 member 1)
- ESRRA (estrogen related receptor alpha)
- CEACAM5 (CEA cell adhesion molecule 5)
- CFTR (CF transmembrane conductance regulator)
- NTF3 (neurotrophin 3)
- TG (thyroglobulin)
- KLK3 (kallikrein related peptidase 3)
- TAS2R39 (taste 2 receptor member 39)
- MGMT (O-6-methylguanine-DNA methyltransferase)
- CXCR2 (C-X-C motif chemokine receptor 2)
- GFAP (glial fibrillary acidic protein)
- NRG1 (neuregulin 1)
- PLG (plasminogen)
- CYP2B6 (cytochrome P450 family 2 subfamily B member 6)
- CYP19A1 (cytochrome P450 family 19 subfamily A member 1)
- TAS2R14 (taste 2 receptor member 14)
- TGFB1 (transforming growth factor beta 1)
- BIRC5 (baculoviral IAP repeat containing 5)
- SLC2A4 (solute carrier family 2 member 4)
- GBA1 (glucosylceramidase beta 1)
- PRL (prolactin)
- TRPC5 (transient receptor potential cation channel subfamily C member 5)
- ABCG2 (ATP binding cassette subfamily G member 2 (JR blood group))
- AGTR1 (angiotensin II receptor type 1)
- ESR2 (estrogen receptor 2)
- ABL1 (ABL proto-oncogene 1, non-receptor tyrosine kinase)
- RET (ret proto-oncogene)
- TOP2A (DNA topoisomerase II alpha)
- AHR (aryl hydrocarbon receptor)
- THPO (thrombopoietin)
- NR1H4 (nuclear receptor subfamily 1 group H member 4)
- RXRA (retinoid X receptor alpha)
- SMAD3 (SMAD family member 3)
- ESR1 (estrogen receptor 1)
- SMN2 (survival of motor neuron 2, centromeric)
- SMN1 (survival of motor neuron 1, telomeric)
- NPC1 (NPC intracellular cholesterol transporter 1)
- RAB9A (RAB9A, member RAS oncogene family)
- HPGD (15-hydroxyprostaglandin dehydrogenase)
- ATAD5 (ATPase family AAA domain containing 5)
- TP53 (tumor protein p53)
- CYP2C19 (cytochrome P450 family 2 subfamily C member 19)
- CYP1A2 (cytochrome P450 family 1 subfamily A member 2)
- NFE2L2 (NFE2 like bZIP transcription factor 2)

Gene set: GENISTEIN
7-Hydroxyisoflavone with additional hydroxy groups at positions 5 and 4'. It is a phytoestrogenic isoflavone with antioxidant properties. (Chemical Entities of Biological Interest Ontology, CHEBI_28088)
Link: https://dgidb.org/results?searchType=drug&searchTerms=GENISTEIN
